# Bartter disease type 3

Organism: Homo sapiens
Source: Alliance of Genome Resources disease annotations
Evidence codes: IAGP association of genotype and phenotype; IEA electronic annotation

A Bartter disease that has material basis in homozygous or compound heterozygous mutation in the kidney chloride channel B gene (CLCNKB) on chromosome 1p36.

Associated genes (2):
- CLCNKA (chloride voltage-gated channel Ka): implicated via orthology, IEA based on Clcnkb (Mmu)
- CLCNKB (chloride voltage-gated channel Kb): implicated, IAGP | implicated via orthology, IEA based on Clcnkb (Mmu)

Identifier: DOID:0110144
Synonyms: BARTS3; Bartter syndrome, classic; Bartter syndrome, type 3
Parent terms: is a Bartter disease
